Organism: Mus musculus
Source: RegNetwork

Targets (9):
- Alx4 (aristaless-like homeobox 4)
- Epha7 (Eph receptor A7)
- Hand2 (heart and neural crest derivatives expressed 2)
- Meis1 (Meis homeobox 1)
- Shh (sonic hedgehog signaling molecule)
- Smad1 (SMAD family member 1)
- Smad2 (SMAD family member 2)
- Smad5 (SMAD family member 5)
- Sox15 (SRY (sex determining region Y)-box 15)

Regulator: Hoxd13 (homeobox D13)
